Organism: Mus musculus
Source: miEAA, miRPathDB GO Molecular function mature

microRNAs (2):
mmu-miR-141-3p mmu-miR-200a-3p

microRNA set: vitamin transmembrane transporter activity
